mir29c
Homo sapiens, Harmonizome dataset GeneRIF Biological Term Annotations

Set type: biological term
Association: gene-biological term associations from literature-supported statements describing functions of genes
Measurement: association by literature curation

Genes (14):
- CD276 (CD276 molecule)
- ITGB1 (integrin subunit beta 1)
- MIR17 (microRNA 17)
- MIR20A (microRNA 20a)
- MIR223 (microRNA 223)
- MIR29A (microRNA 29a)
- MIR29C (microRNA 29c)
- MIR429 (microRNA 429)
- MIR93 (microRNA 93)
- MMP2 (matrix metallopeptidase 2)
- RCC2 (regulator of chromosome condensation 2)
- SIRT1 (sirtuin 1)
- TET2 (tet methylcytosine dioxygenase 2)
- TNFAIP3 (TNF alpha induced protein 3)
